microRNA set: negative regulation of branching morphogenesis of a nerve (GO:2000173)
Species: Mus musculus
Database: miEAA, GO Annotations indirect mature

microRNAs (3):
- mmu-miR-17-5p
- mmu-miR-122-5p
- mmu-miR-340-5p
